Organism: Homo sapiens
Source: DisGeNET, all sources
Class: Disease or Syndrome

Score 0.3 or more (1):
IL1B

Score 0.1 to 0.3 (7):
IL1RN PSCA CDH1 KRAS GAST PGC JRK

Score below 0.1, mostly text-mined (195):
PTPN11, CXCL8, PTGS2, CDX2, MT-CO2, TLR4, TNF, MTCO2P12, BGN, RUNX3, GPI, HLA-DQA1, IL1A, MUC1, TFF2, TP53, PGPEP1, ABO, ALDH2, BCL2, CCKBR, CHGA, ERCC8, CYP2C19, DCN,
ERCC6, GAB1, HLA-DRB1, IL2, IL10, IL11, MEN1, MUC6, ODC1, OGG1, S100A8, STAT3, TGFA, TLR1, RBM45, PGA3, ACACA, ACP1, AHR, AKT1, ALB, ANGPT1, ANGPT2, APBA2, APC,
AIRE, FAS, FASLG, AREG, ATP4A, ATP4B, VPS51, CASP3, CD44, CD68, CDKN2A, CDX1, CEACAM5, CRP, CTNNB1, CYP2E1, CYP3A4, ACE, DDB2, DMBT1, DNMT1, EGF, EGFR, ERCC4, ERCC5,
FOXJ1, GAD1, GSTM1, GSTP1, GSTT1, HLA-DQB1, HPGD, IFI27, IFNG, IFNGR1, IL4R, IL6, KDR, KRT7, L1CAM, LEP, LTA, MGST1, MLN, MMP9, MPO, MUC2, NAGLU, NOS2, CLDN11,
PDC, SERPINA1, PIK3CA, PIK3CB, PIK3CD, PIK3CG, PRKAA1, PRKCA, PRKCB, PRKCH, PSMD9, PSME1, PTEN, RAB27A, RPS12, SCN7A, CCL2, SHH, SPP1, SST, TAL1, TFF1, TFF3, NKX2-1, TLR2,
TM7SF2, TPO, TRAF1, TTF1, VEGFA, XPC, ZNF3, MZF1, PNPLA4, DLK1, MTA1, PDLIM7, BMS1, DLEC1, HDAC6, ZNRD2, DCTN6, CBX7, PCDH17, FOXP3, TMED7, NDUFA13, PLCE1, CLDN18, SCLY,
UFM1, NBAS, GHRL, SMOX, SLC30A10, NGLY1, RALGAPB, AICDA, PCDH10, VTCN1, RIOX2, KLHL6, SFXN1, PRRT2, SAT2, HT, A2ML1, SLFN5, SLC30A8, RNF180, TICAM2, MIRLET7A1, MIRLET7A2, MIRLET7C, MIRLET7E,
MIRLET7F2, MIRLET7I, MIR106A, MIR122, MIR137, MIR146A, MIR222, MIR27A, MIR29C, GUSBP5, MIR429, RASSF10, MUC5B, HOTAIR, MIR365B, TMED7-TICAM2, LINC01672, MIR4795, H3P23, H3P10

Disease: Gastritis, Atrophic
UMLS: C0017154
